# DUBm complex

Organism: Arabidopsis thaliana
Source: Gene Ontology annotations
Aspect: cellular component
Evidence codes: IBA biological aspect of ancestor; IEA electronic annotation; IPI physical interaction

A protein complex that forms part of SAGA-type complexes SAGA and SLIK, and mediates deubiquitination of histone H2B. In S. cerevisiae, the DUBm consists of the proteins Ubp8p, Sgf11p, Sus1p, and Sgf73p.

Genes annotated directly (2):
- AT3G27100 (transcription/mRNA export factor): part of, IPI with AT5G58575 PMID:29588169; IBA; IEA
- AT5G58575 (SAGA-associated factor-like protein): part of, IPI with AT3G27100, UBP22 PMID:29588169; IBA; IEA

Identifier: GO:0071819
Synonyms: deubiquitinating module; deubiquitination module
Parent terms: is a nuclear protein-containing complex
